bubble DNA binding (GO:0000405)
Mus musculus, miEAA, GO Annotations indirect mature

microRNAs (14):
mmu-miR-466h-5p mmu-miR-669m-5p mmu-miR-324-3p mmu-miR-452-3p mmu-miR-24-3p mmu-miR-466k mmu-miR-466m-5p mmu-miR-466l-5p mmu-miR-466i-5p mmu-miR-466d-5p mmu-miR-871-5p mmu-miR-466j mmu-miR-466n-5p mmu-miR-5104
